POU3F1 (POU class 3 homeobox 1)
Homo sapiens, ChEA3 tissue library, all tissues

Content: genes co-expressed with the factor in samples of this tissue

Co-expressed genes (300):
CECR2, PCDHA5, NHLH2, IGDCC3, RP11-694O4.1, VANGL2, MAP6, LIN28A, ARL6IP1P3, TTPAL, FAM107A, CTD-2616J11.11, NOVA2, RP11-196G11.1, MARCKSL1, KLHL35, H3-3A, GAP43, SBK1, GREB1L, UBL5, IGF2BP1, NBEAL1, PHF21B, SALL2,
PLD5, ZNF587P1, RPL36, ATP5MJ, EFS, RPL37A, FZD3, VSTM2B, RPL41, DPYSL4, RPL31, FIMP1, RCOR2, CACNG7, COXFA4, UNCX, STMN2, BRD7P5, OLIG3, RP5-1047A19.6, RP4-613B23.5, FOXA2, BRSK2, SEPHS1P1, CNTN2,
SCRT1, NKAIN1, NKAIN4, PRTG, DPYSL3, SNURF, ZNF738, MRPS21, PTMA, NHLH1, RESP18, NDUFS5, DRAXIN, TPSG1, SCN3A, GPC2, DMBX1, GNG3, SOX2, RPS19, COX7C, SMARCA4, DPYSL5, TMSB15A, CCNI,
TOX3, MDK, ADAMTS20, TMA7, NEDD8, RPS27, UQCR10, EPHB2, SYT5, AC003002.4, SEM1, LRRN1, ADGRL2, ZFHX4, BEX3, TMEM8B, EBF3, TENM4, TCEAL4, ATCAY, FOXB1, RUFY3, GFPT1, NLGN4X, FNDC5,
MSANTD3-TMEFF1, CCDC112, SEMA6A, LHX5, PBX1, ATOX1, ERC2, KIF5C, ANKRD62, GBX2, NECAB2, SNRPB2, EPHX3, RP11-561N12.5, HTATSF1P1, MEX3A, TRHR, NDUFB4, CHCHD3, HNRNPABP1, ATP5MF, RPL36A, COX7A2, ONECUT3, FGFR1,
NLGN2, CTD-2528L19.3, AC105342.1, RPLP1, TYRO3, TUBA1A, RPS29, ATP5MC2, DNAJC18, UCHL1, RP11-475I24.9, GAREM2, RPL34, STOX2, AC009413.2, TUBB, OR7E12P, SSBP3, TMEM256, UBE2QL1, SNN, GPM6A, UGT2B11, RND2, NSG1,
RPL21, TCF7L1, ANOS1, BCL9, NDUFA13, ZNF48, ELFN1, CUTA, FOXP1, RPL9, MORN4, TMEM258, TRAF4, ZNF428, RP11-382A20.3, AUTS2, MIDN, VASH2, AC136352.2, CELF4, HTR2C, NDUFV3, ROMO1, NTNG1, LARP7,
RP11-542C16.2, LIPM, KHDRBS1, ZNF618, ZSCAN29, SMARCC1, ZC2HC1A, NKX1-2, CFAP36, EFNA3, ELAVL3, HNRNPA0, MTATP8P1, RPL37, NAV1, CIB4, BASP1, PBX3, MAP2, ABI2, TMEM163, CRMP1, CNTLN, INA, FAM222B,
RPL35A, CTD-2535L24.2, TMEM200C, LRRC4C, ATP6V1G2-DDX39B, TMEM132C, RHBDL3, SHROOM2, SUMO2, DPY30, RPS14, ARID3B, SOX12, SEC63P1, FAXC, NDUFA6, DRC5, TAC3, PAQR7, KIF1B, LHFPL4, NUCLEOLINP1, GCSH, XKR4, ZNF462,
ADGRL1, AKIRIN1, HOMER1, TAGLN3, ATAT1, HMGB3, NCAM1, EMC10, RPL15, LINGO1, RPAIN, TRIM71, SNRPD1, OAZ2, GTF2IP1, SMIM26, DYNLT2B, ATP5PD, BTF3L4P1, JPT1, RP5-994D16.11, POU3F2, FGD1, MT-ATP8, TUBB3,
ZC3H18, RPS20, MAGED4B, ARIH1, NELL2, KCNG3, TMEM97, ARID3A, COX5B, SALL1, PANK1, COMMD6, POLR2I, ELOB, IGF2BP3, TRIML2, NIPSNAP1, ISCA2P1, TIMM8B, SLIT1, TUBB2B, ELAVL4, RP1-315G1.1, MARCKSL1P2, AC005752.10,
TVP23A, IGLON5, TIMM29, SRP14, ASIC1, COX6B1, MSH6, GDAP1L1, NEFM, DPCD, UQCRH, FSD1, GGA2, CBX2, TUBB2A, FZD7, NBDY, MN1, GNAZ, ANAPC11, SOX21, POLR2F, SRRM3, SDK2, LHX4
